positive regulation of vascular endothelial cell proliferation (GO:1905564)
Mus musculus, miEAA, GO Annotations indirect mature

microRNAs (84):
mmu-miR-223-3p mmu-miR-142a-3p mmu-miR-451a mmu-miR-17-5p mmu-miR-615-5p mmu-miR-1192 mmu-miR-136-5p mmu-miR-24-3p mmu-miR-203-3p mmu-miR-181a-5p mmu-miR-124-3p mmu-miR-466q mmu-miR-124-5p mmu-miR-212-5p mmu-miR-466e-5p mmu-miR-362-5p mmu-miR-122-5p mmu-miR-125a-5p mmu-miR-216b-5p mmu-miR-93-5p mmu-miR-186-5p mmu-miR-376b-3p mmu-miR-466a-5p mmu-miR-466h-5p mmu-miR-669j
mmu-miR-26a-5p mmu-miR-212-3p mmu-miR-15a-5p mmu-miR-292a-5p mmu-miR-346-3p mmu-miR-340-5p mmu-miR-466i-5p mmu-miR-5126 mmu-miR-329-3p mmu-miR-425-5p mmu-miR-1a-3p mmu-miR-7b-5p mmu-miR-18a-5p mmu-miR-690 mmu-miR-669i mmu-miR-541-5p mmu-miR-1198-5p mmu-miR-301b-3p mmu-miR-337-3p mmu-miR-706 mmu-miR-30e-5p mmu-miR-19b-3p mmu-miR-20a-5p mmu-miR-466m-5p mmu-miR-466p-5p
mmu-miR-9-5p mmu-miR-466k mmu-miR-29a-3p mmu-miR-29b-3p mmu-miR-494-3p mmu-miR-1187 mmu-miR-495-3p mmu-miR-758-3p mmu-miR-511-3p mmu-miR-3065-5p mmu-miR-133a-3p mmu-miR-141-3p mmu-miR-669m-5p mmu-miR-200a-3p mmu-miR-362-3p mmu-let-7b-5p mmu-miR-466i-3p mmu-miR-106b-5p mmu-miR-466n-5p mmu-miR-466j mmu-let-7e-5p mmu-miR-125b-5p mmu-miR-290a-5p mmu-miR-466d-5p mmu-miR-216a-5p
mmu-miR-466l-5p mmu-miR-16-5p mmu-miR-106a-5p mmu-miR-448-3p mmu-miR-3108-5p mmu-miR-29c-3p mmu-miR-7a-5p mmu-miR-3090-5p mmu-miR-338-5p
